Phenotype: decreased urine sodium level
Species: Rattus norvegicus
Database: Rat Genome Database, Mammalian Phenotype annotations
Description: lower than normal amount of sodium in the urine
Identifier: MP:0006317
Synonyms: decreased sodium excretion; reduced sodium excretion; reduced urine sodium level
Parent terms: is a abnormal urine sodium level

Genes whose perturbation gives this phenotype (1):
- Clcn6 (Cl-/H+ antiporter 6): PMID:24006081
